# protein transport to vacuole involved in ubiquitin-dependent protein catabolic process via the multivesicular body sorting pathway (GO:0043328)

Organism: Homo sapiens
Source: miEAA, GO Annotations indirect mature

microRNAs (262):
hsa-let-7b-5p, hsa-let-7c-3p, hsa-let-7e-5p, hsa-miR-106a-5p, hsa-miR-106b-5p, hsa-miR-1185-5p, hsa-miR-124-3p, hsa-miR-1249-5p, hsa-miR-1253, hsa-miR-1255a, hsa-miR-1255b-5p, hsa-miR-125a-3p, hsa-miR-1260b, hsa-miR-1273h-3p, hsa-miR-1275, hsa-miR-1277-3p, hsa-miR-1277-5p, hsa-miR-1286, hsa-miR-1296-3p, hsa-miR-1303, hsa-miR-130a-3p, hsa-miR-130b-3p, hsa-miR-130b-5p, hsa-miR-1321, hsa-miR-1324,
hsa-miR-141-3p, hsa-miR-142-3p, hsa-miR-147a, hsa-miR-148a-3p, hsa-miR-148b-3p, hsa-miR-149-3p, hsa-miR-152-3p, hsa-miR-155-5p, hsa-miR-17-5p, hsa-miR-181a-5p, hsa-miR-181b-5p, hsa-miR-181c-5p, hsa-miR-181d-5p, hsa-miR-1825, hsa-miR-1827, hsa-miR-185-3p, hsa-miR-186-5p, hsa-miR-18a-5p, hsa-miR-190a-3p, hsa-miR-1915-3p, hsa-miR-192-5p, hsa-miR-194-3p, hsa-miR-19a-3p, hsa-miR-19b-3p, hsa-miR-205-3p,
hsa-miR-20a-5p, hsa-miR-20b-5p, hsa-miR-21-5p, hsa-miR-215-5p, hsa-miR-218-5p, hsa-miR-219a-1-3p, hsa-miR-24-3p, hsa-miR-28-5p, hsa-miR-296-5p, hsa-miR-298, hsa-miR-301a-3p, hsa-miR-301b-3p, hsa-miR-30a-3p, hsa-miR-30d-3p, hsa-miR-30e-3p, hsa-miR-3125, hsa-miR-3139, hsa-miR-3154, hsa-miR-3166, hsa-miR-3174, hsa-miR-3175, hsa-miR-3177-5p, hsa-miR-3179, hsa-miR-3202, hsa-miR-328-3p,
hsa-miR-329-3p, hsa-miR-331-3p, hsa-miR-33a-5p, hsa-miR-34a-5p, hsa-miR-34c-5p, hsa-miR-3612, hsa-miR-3613-3p, hsa-miR-3616-5p, hsa-miR-3617-5p, hsa-miR-362-3p, hsa-miR-3652, hsa-miR-3665, hsa-miR-3666, hsa-miR-3668, hsa-miR-3675-3p, hsa-miR-3679-5p, hsa-miR-3691-5p, hsa-miR-371a-5p, hsa-miR-371b-5p, hsa-miR-372-5p, hsa-miR-373-5p, hsa-miR-375-3p, hsa-miR-376a-2-5p, hsa-miR-376b-5p, hsa-miR-376c-5p,
hsa-miR-378a-3p, hsa-miR-378b, hsa-miR-378c, hsa-miR-378d, hsa-miR-378e, hsa-miR-378f, hsa-miR-378h, hsa-miR-378i, hsa-miR-3911, hsa-miR-3916, hsa-miR-3928-3p, hsa-miR-3934-5p, hsa-miR-3935, hsa-miR-3937, hsa-miR-3941, hsa-miR-421, hsa-miR-422a, hsa-miR-423-3p, hsa-miR-4270, hsa-miR-4271, hsa-miR-4276, hsa-miR-4282, hsa-miR-4295, hsa-miR-4430, hsa-miR-4441,
hsa-miR-4446-5p, hsa-miR-4447, hsa-miR-4449, hsa-miR-4472, hsa-miR-4480, hsa-miR-4487, hsa-miR-4492, hsa-miR-4498, hsa-miR-449a, hsa-miR-449b-5p, hsa-miR-4514, hsa-miR-4525, hsa-miR-4534, hsa-miR-454-3p, hsa-miR-4635, hsa-miR-4638-3p, hsa-miR-4645-5p, hsa-miR-4662a-5p, hsa-miR-4665-5p, hsa-miR-4670-3p, hsa-miR-4671-3p, hsa-miR-4673, hsa-miR-4676-5p, hsa-miR-4690-5p, hsa-miR-4692,
hsa-miR-4693-3p, hsa-miR-4709-5p, hsa-miR-4723-5p, hsa-miR-4724-3p, hsa-miR-4725-3p, hsa-miR-4728-5p, hsa-miR-4731-5p, hsa-miR-4739, hsa-miR-4747-5p, hsa-miR-4752, hsa-miR-4753-3p, hsa-miR-4755-5p, hsa-miR-4756-5p, hsa-miR-4771, hsa-miR-4789-3p, hsa-miR-4789-5p, hsa-miR-4797-5p, hsa-miR-4802-5p, hsa-miR-483-3p, hsa-miR-496, hsa-miR-4999-3p, hsa-miR-5001-5p, hsa-miR-5004-5p, hsa-miR-5006-3p, hsa-miR-5010-5p,
hsa-miR-5011-5p, hsa-miR-505-5p, hsa-miR-509-5p, hsa-miR-513c-5p, hsa-miR-514b-5p, hsa-miR-518c-5p, hsa-miR-5196-5p, hsa-miR-519a-3p, hsa-miR-519b-3p, hsa-miR-519c-3p, hsa-miR-519d-3p, hsa-miR-526b-3p, hsa-miR-526b-5p, hsa-miR-548au-3p, hsa-miR-548e-5p, hsa-miR-5586-3p, hsa-miR-5698, hsa-miR-571, hsa-miR-573, hsa-miR-574-5p, hsa-miR-575, hsa-miR-578, hsa-miR-603, hsa-miR-616-5p, hsa-miR-6165,
hsa-miR-625-5p, hsa-miR-641, hsa-miR-642a-5p, hsa-miR-644a, hsa-miR-650, hsa-miR-6510-5p, hsa-miR-6515-5p, hsa-miR-652-3p, hsa-miR-6724-5p, hsa-miR-6731-5p, hsa-miR-6744-5p, hsa-miR-6746-5p, hsa-miR-6754-5p, hsa-miR-6764-5p, hsa-miR-6765-3p, hsa-miR-6770-5p, hsa-miR-6771-3p, hsa-miR-6773-5p, hsa-miR-6777-3p, hsa-miR-6780b-5p, hsa-miR-6783-5p, hsa-miR-6785-5p, hsa-miR-6797-5p, hsa-miR-6804-3p, hsa-miR-6805-5p,
hsa-miR-6808-5p, hsa-miR-6818-5p, hsa-miR-6825-5p, hsa-miR-6846-5p, hsa-miR-6847-5p, hsa-miR-6848-5p, hsa-miR-6852-5p, hsa-miR-6854-3p, hsa-miR-6858-3p, hsa-miR-6859-5p, hsa-miR-6867-5p, hsa-miR-6870-5p, hsa-miR-6882-5p, hsa-miR-6883-5p, hsa-miR-6893-5p, hsa-miR-708-5p, hsa-miR-7106-5p, hsa-miR-7109-3p, hsa-miR-7111-5p, hsa-miR-744-5p, hsa-miR-7515, hsa-miR-759, hsa-miR-762, hsa-miR-764, hsa-miR-765,
hsa-miR-7845-5p, hsa-miR-7851-3p, hsa-miR-8056, hsa-miR-8082, hsa-miR-8085, hsa-miR-8485, hsa-miR-877-3p, hsa-miR-877-5p, hsa-miR-92a-3p, hsa-miR-93-5p, hsa-miR-936, hsa-miR-940
